# SOX11 (SRY-box transcription factor 11)

Organism: Homo sapiens
Source: ChEA3 tissue library, ovary
Content: genes co-expressed with the factor in samples of this tissue

Co-expressed genes (300):
GPR50, INSR, SLC7A8, ASB12, NRXN2, PDGFA, LRRTM1, CTD-2552B11.3, CDKN1C, IGHV3-52, FAM110B, PER2, FOXP4, RP11-170L3.7, IGHV3-38, CTNNA2, TRO, LRRC4B, GPRC5B, MEX3A, CCL4L2, CCL3L3, IGKV3D-11, VASN, FOXD4,
KCP, IGKV6D-21, ARX, FAM181A, C1QL4, RPL32P26, ST8SIA2, ALX4, CCL8, MAFIP, TMEM132E, GDF5, LHX1, TCF7L1, IRF2BPL, CMTM5, VWFP1, NOTCH3, ALK, IL10, ROR2, MFAP4, TMEM217, SYS1, PCDH8,
MXRA5Y, PAX2, RSAD2, TGFB3, PCDHA1, NT5DC3, PDK2, RP11-697E2.12, SSPOP, FLRT1, RPL36P18, PET100, DNMT3A, PCP4, CPXM1, RBMXL3, DLX3, MAG, CCDC167, RP13-395E19.2, SLC60A1, CDKL2, GARS1P1, NOL4L, CCL3,
C1QTNF4, CASKIN1, ZNF425, SLIT1, GPR20, MATN4, SPSB3, CLIP3, GEM, S1PR2, KCNC1, GLIS2, MEIS1, RP11-496I2.7, VWF, TBC1D24, FAM171A2, WDR6, CD3D, CD3G, MIDEAS, CD248, ZBTB12, RP11-335E8.1, RPL5P7,
FOXD4L1, TBC1D22B, GRK1, BTBD17, NTN3, TRIL, ZNF703, NRXN3, TMEM98, ZNF786, IGHV3-41, TSC2, PRELP, ZIC4, GLI2, FNTB, RP11-293B20.2, SV2B, TAC1, RAX2, PILRA, LCN10, HIGD1B, PCDHB18P, RIBC1,
ZNF557, RP11-496D1.2, MGRN1, SV2C, TOB1, RP11-49P4.7, FGF17, SCUBE1, GPR84, DTX1, GPR148, CHRNA1, NMRK2, SEMA3G, CCDC78, NFATC2, PDCL2, FXYD6, MRPL28, ZFP42, CENPVL3, KCND3, PCDHA2, GRM4, PPY2P,
BLOC1S3, LRRC52, TNRC18, MAP4K1, CENPVL1, RP11-141O19.1, CCL4, ZNF280B, KLLN, RP11-795J1.2, VN1R25P, RP11-777J24.1, WDR86, DTNA, CYP26B1, IGKV1D-33, MRPL14, NDRG2, MSI1, TTYH3, SOSTDC1, B4GALNT4, C1orf56, ZNF331, RP4-800G7.2,
PIM1, TPBGL, POU6F2, DNASE1, EMX2, LLGL1, LRPAP1, ZC4H2, FMOD, TMEM108, RTN4R, NPFFR1, ZNF618, PDZD4, DIPK1B, DNASE1L2, SIX6, FAM76A, RP11-291O7.1, HCST, BCAN, KBTBD6, CCL5, MARVELD2, PLAUR,
AEBP2, B3GALT1, EFS, TCEA2, C2orf68, AL034550.1, ACVR2B, TRIM46, GS1-111G14.1, ZNF648, RP11-692N5.2, HS6ST1P1, TSPAN32, TNRC18P2, ARMC5, TRBV3-2, KCNH2, MAD2L1BP, CHRNG, IGKV2OR2-2, NTHL1, IFT122, TSPAN9, PRICKLE4, CTB-14A14.1,
NGFR, SDK2, RP11-460E7.8, FAM90A1, GPR183, AC005336.5, SLC13A4, SCN5A, PHACTR1, ZBTB45P1, INTS1, SNHG33, HLA-DQA2, ZIC1, DCP1A, NOS1AP, WDR24, IFITM3, AC009517.2, ASTN1, PENK, SELENBP1, VANGL2, AC009336.19, ARHGEF17,
KIRREL3, GNLY, TNFAIP6, OTOG, ATP2B3, VAX2, XAB2, ZBTB43, ITM2A, TAF8, PGF, CCL3L1, CTD-2302A16.2, RPTOR, PLAC9, RHBDL1, PCDHA9, CACNG5, SLC18A3, SERPINI1, MED12, TMEM121B, IL24, PDE6B, CLDN6,
DNAAF5, CCDC181, FCER1G, NELL1, GRIK4, MS4A4A, ADRA1D, MTPAP, PLXNA2, PCDHA7, DGLUCY, IGKV3-11, CACNA2D2, TTYH2, SIAH3, BUD31, SCARF2, CLUL1, ZNF516, LRP4, KCNJ12, CAPN6, LIN52, DOC2B, IGSF6
